Gene list: BRE5
Species: Saccharomyces cerevisiae
Database: YeastEnrichr library PPI Hubs BioGRID 2018
Set type: interaction partners of the named gene

Genes (393):
NOP12, RPP1B, DED1, ASF1, CRM1, MUD2, DBP2, SAM1, RPS14B, RPL1B, SCP160, VPS29, YLR419W, SSZ1, PUP2, HMT1, EFT1, KRE33, CHA1, ASC1, TAF13, SEC13, RPL20B, RPL3, RPG1,
TMA19, RPS7A, RPS6A, RPS25B, RPT6, RPS30A, PMA1, HRK1, MMF1, RPS21A, SNF4, SRP14, SNU13, PET9, RPS10B, RPL6B, CBC2, RPS30B, CCT4, ILV2, RPS5, CCT5, MSL5, RPS16B, NOT5,
GCN2, HHF1, SAH1, HSP60, DEF1, SAR1, GCD11, RPP2A, SOL1, TOP2, RPS17B, IMP3, CBF5, SSA2, SEC53, SEC26, PAT1, NOP58, PRS3, RPS8A, GUS1, CDC39, RPS0B, HMO1, POL12,
RPL31B, HCH1, PUF2, RPL25, RPC40, IMP4, YDR415C, MSS116, MRT4, RPS7B, EFT2, RPL33A, FRS1, SUI3, GPP1, LEA1, SSB2, BRX1, RPL15A, SSD1, CLU1, HSC82, RPS17A, NOP13, PRT1,
CDC48, RPL17A, RPA12, IDP1, BMH1, GPM1, UBP3, RVB2, XRN1, RPL13B, RPL21A, ARP2, EBP2, TPI1, PFK1, RPL6A, TIF35, TDH3, RPB2, BMH2, RLP7, THR1, PRP43, RPS4B, DHH1,
RPS23A, TIF1, RPS24B, YEF3, HYP2, RPS20, CCT7, VPS1, RPL18B, RPL10, CDC33, RPS22A, CDC19, HSP82, PBP1, RPS18B, FUR1, TIF4631, PYP1, ARD1, LSG1, FAA4, IMD4, RPP0, CYS3,
MRN1, NOC2, SER1, ACC1, ALD6, RPL9A, CMS1, RPP2B, RPS1A, RPA34, YAR010C, GLN1, RBG1, RPS25A, RFA1, CCR4, TCP1, GND1, RPS27B, RPS12, YPR158W-B, PSA1, ENO2, RPL24B, RPS26A,
RPL24A, FBA1, YRA1, RPS9B, PBP4, PIL1, SSE1, RPL12A, MAK16, NOP15, RPL20A, SRP68, ILV6, STM1, UTP4, RPL1A, SBP1, RPL12B, RPS22B, VMA1, FPR3, FRS2, VMA6, ILV1, SGV1,
IPP1, RPL2A, RPL14B, RPS2, UTP5, RPL35A, GIS2, RPL43A, FAS1, RPS15, ADH1, BEM2, TEF2, KRS1, PAA1, CDC14, UTP8, DST1, RPL35B, BRE5, RRS1, RPL32, PGK1, RPL4A, RPL34B,
HXT3, UTP9, RPS13, URA1, NAB6, SMY2, RPS11A, GUA1, ACS2, APA1, PRE6, DIG1, PNC1, RRI2, RPL11B, TEF1, SUP35, SEC17, RPL14A, RVB1, ESF1, TIF34, RPL16A, RPS10A, RIM1,
SPE3, RPN8, RPL34A, FAS2, TMA22, PGI1, TDH2, RPS26B, MLC1, NCL1, POR1, RPS27A, SPT5, RPL36B, NOP56, SOL2, LSM12, PRP16, RPL22A, RPL28, RNR1, ERG10, RPL16B, NOP1, ADE5,
PRE5, RPA135, MAE1, RPL8B, RPS8B, FPR4, RPS18A, CCT3, ARO2, ERB1, CDC36, HTB1, TIF2, CCT2, MRH1, TMA46, URA2, YHR214C-B, RPS6B, ILV3, RPL23A, RPS19A, ARO4, RPL5, MNP1,
RPL38, GCN20, NIP7, PRP22, RNQ1, NHP2, SUB2, CCT8, RPL19A, PUF3, NAM7, NAM8, RPS21B, MUD1, NEW1, DCP1, RRP5, KAR2, HHF2, NIP1, SRO9, NET1, HTB2, RPO21, PRO1,
TMA108, RPS3, PRO3, CCT6, RPL19B, YGR054W, MSC7, BFR1, AHP1, NOP2, SIS1, RPS19B, LSM4, PUF6, THS1, RPL23B, SEC28, VMA2, BGL2, OLA1, NUG1, RPL27B, RPL26A, PDA1, GRX4,
ASP1, KRI1, GRX3, ASR1, RPS11B, SSA1, PDC1, GCN1, RPL43B, RPL27A, RPB11, RPL39, SRP72, RPS16A, RPL2B, GFA1, UTP10, PFK2, RPS4A, SRP40, SMB1, PRE1, RPS23B, DBP3, MGM101,
RRP12, FUN12, NOG1, MAK21, NOP4, NAT1, RPL11A, YHR020W, RPS24A, HTA1, CKB1, RPS1B, MIS1, PAB1, HTA2, RPL18A, YML045W, TSA1
